microRNA set: LIG1
Species: Homo sapiens
Database: miEAA, NPInter precursor

microRNAs (2):
hsa-mir-107 hsa-mir-98
